# regulation of heart growth (GO:0060420)

Organism: Homo sapiens
Source: miEAA, GO Annotations indirect mature

microRNAs (24):
hsa-miR-381-3p hsa-miR-1178-3p hsa-miR-1185-2-3p hsa-miR-98-3p hsa-miR-181a-5p hsa-miR-4328 hsa-miR-377-3p hsa-miR-4789-5p hsa-miR-4666a-3p hsa-miR-8485 hsa-let-7a-3p hsa-miR-375-3p hsa-miR-342-3p hsa-miR-335-5p hsa-miR-125b-5p hsa-miR-300 hsa-miR-603 hsa-miR-5195-3p hsa-miR-145-5p hsa-let-7b-3p hsa-miR-1185-1-3p hsa-let-7f-2-3p hsa-miR-216b-3p hsa-let-7f-1-3p
